Disease: cone-rod dystrophy 2
Species: Homo sapiens
Database: Alliance of Genome Resources disease annotations
Description: A cone-rod dystrophy that has material basis in heterozygous mutation in the CRX gene on chromosome 19q13.
Identifier: DOID:0111005
Synonyms: CORD2; CRD2; RCRD2; retinal cone-rod dystrophy 2
Parent terms: is a cone-rod dystrophy; is a retinitis pigmentosa
Evidence codes: IAGP association of genotype and phenotype; IEA electronic annotation

Associated genes (1):
- CRX (cone-rod homeobox): implicated via orthology, IEA based on Crx (Mmu) | implicated, IAGP
